# transforming growth factor beta receptor activity, type I

Organism: Macaca mulatta
Source: Gene Ontology annotations
Aspect: molecular function
Evidence codes: IBA biological aspect of ancestor; IEA electronic annotation; ISS sequence or structural similarity

Combining with a complex of transforming growth factor beta and a type II TGF-beta receptor to initiate a change in cell activity; upon binding, acts as a downstream transducer of TGF-beta signals.

Genes annotated directly (5):
- ACVR1 (activin A receptor type 1): enables, IBA; IEA
- ACVRL1 (activin A receptor like type 1): enables, IBA; IEA
- BMPR1A (bone morphogenetic protein receptor type 1A): enables, IBA; IEA
- BMPR1B (bone morphogenetic protein receptor type 1B): enables, IEA; IBA
- TGFBR1 (transforming growth factor beta receptor 1): enables, IBA; IEA; ISS

Identifier: GO:0005025
Synonyms: type I TGF-beta receptor activity; type I TGFbeta receptor activity; type I transforming growth factor beta receptor activity
Parent terms: is a transforming growth factor beta receptor activity
